Organism: Homo sapiens
Source: Harmonizome dataset DISEASES Text-mining Gene-Disease Association Evidence Scores
Set type: disease
Association: gene-disease associations from automated text-mining of biomedical literature
Measurement: association by text-mining

Genes (100):
- GLA (galactosidase alpha)
- NAGA (alpha-N-acetylgalactosaminidase)
- GAA (alpha glucosidase)
- A4GALT (alpha 1,4-galactosyltransferase (P1PK blood group))
- CTSA (cathepsin A)
- GBA1 (glucosylceramidase beta 1)
- UGCG (UDP-glucose ceramide glucosyltransferase)
- M6PR (mannose-6-phosphate receptor, cation dependent)
- LAMP2 (lysosome associated membrane protein 2)
- GLB1 (galactosidase beta 1)
- MANBA (mannosidase beta)
- GRINA (glutamate ionotropic receptor NMDA type subunit associated protein 1)
- IDS (iduronate 2-sulfatase)
- PRKAG2 (protein kinase AMP-activated non-catalytic subunit gamma 2)
- CHIT1 (chitinase 1)
- HEXA (hexosaminidase subunit alpha)
- ARSA (arylsulfatase A)
- ETFA (electron transfer flavoprotein subunit alpha)
- AGA (aspartylglucosaminidase)
- FIGLA (folliculogenesis specific bHLH transcription factor)
- SHE (Src homology 2 domain containing E)
- FOS (Fos proto-oncogene, AP-1 transcription factor subunit)
- UMOD (uromodulin)
- GPD1 (glycerol-3-phosphate dehydrogenase 1)
- LCAT (lecithin-cholesterol acyltransferase)
- ARSH (arylsulfatase family member H)
- F5 (coagulation factor V)
- LAMP1 (lysosome associated membrane protein 1)
- MYBPC3 (myosin binding protein C3)
- MYH7 (myosin heavy chain 7)
- PSAP (prosaposin)
- NOS3 (nitric oxide synthase 3)
- ST3GAL5 (ST3 beta-galactoside alpha-2,3-sialyltransferase 5)
- GPD2 (glycerol-3-phosphate dehydrogenase 2)
- SORT1 (sortilin 1)
- COL4A1 (collagen type IV alpha 1 chain)
- TREX1 (three prime repair exonuclease 1)
- FUCA2 (alpha-L-fucosidase 2)
- TGOLN2 (trans-golgi network protein 2)
- ACE (angiotensin I converting enzyme)
- LRP2 (LDL receptor related protein 2)
- CYP21A2 (cytochrome P450 family 21 subfamily A member 2)
- CST3 (cystatin C)
- APRT (adenine phosphoribosyltransferase)
- MYH6 (myosin heavy chain 6)
- TMPRSS13 (transmembrane serine protease 13)
- GANC (glucosidase alpha, neutral C)
- FAIM2 (Fas apoptotic inhibitory molecule 2)
- FUCA1 (alpha-L-fucosidase 1)
- CCL18 (C-C motif chemokine ligand 18)
- INF2 (inverted formin 2)
- CD74 (CD74 molecule)
- NPB (neuropeptide B)
- SLC4A11 (solute carrier family 4 member 11)
- SHD (Src homology 2 domain containing transforming protein D)
- KRT12 (keratin 12)
- FTCD (formimidoyltransferase cyclodeaminase)
- IDUA (alpha-L-iduronidase)
- BTK (Bruton tyrosine kinase)
- TACSTD2 (tumor associated calcium signal transducer 2)
- ARHGDIB (Rho GDP dissociation inhibitor beta)
- CHST6 (carbohydrate sulfotransferase 6)
- CLIC1 (CLIC family member 1)
- TNNT2 (troponin T2, cardiac type)
- YWHAZ (tyrosine 3-monooxygenase/tryptophan 5-monooxygenase activation protein zeta)
- TNNI3 (troponin I3, cardiac type)
- IARS1 (isoleucyl-tRNA synthetase 1)
- GALC (galactosylceramidase)
- MBTPS2 (membrane bound transcription factor peptidase, site 2)
- GM2A (ganglioside GM2 activator)
- COX8A (cytochrome c oxidase subunit 8A)
- NPC1L1 (NPC1 like intracellular cholesterol transporter 1)
- CD34 (CD34 molecule)
- SCN9A (sodium voltage-gated channel alpha subunit 9)
- FABP3 (fatty acid binding protein 3)
- PPBP (pro-platelet basic protein)
- TREH (trehalase)
- KRT3 (keratin 3)
- STYK1 (STY kinase 1)
- IKBKG (inhibitor of nuclear factor kappa B kinase regulatory subunit gamma)
- UBIAD1 (UbiA prenyltransferase domain containing 1)
- TAF8 (TATA-box binding protein associated factor 8)
- EEA1 (early endosome antigen 1)
- RPGRIP1 (RPGR interacting protein 1)
- ITGAV (integrin subunit alpha V)
- ST8SIA2 (ST8 alpha-N-acetyl-neuraminide alpha-2,8-sialyltransferase 2)
- FBN1 (fibrillin 1)
- PTPRN2 (protein tyrosine phosphatase receptor type N2)
- THBS2 (thrombospondin 2)
- ICAM1 (intercellular adhesion molecule 1)
- MYL2 (myosin light chain 2)
- KCNN4 (potassium calcium-activated channel subfamily N member 4)
- ATXN7 (ataxin 7)
- ARHGDIA (Rho GDP dissociation inhibitor alpha)
- MID2 (midline 2)
- HTN3 (histatin 3)
- GBE1 (1,4-alpha-glucan branching enzyme 1)
- LGALS1 (galectin 1)
- CUBN (cubilin)
- DHX9 (DExH-box helicase 9)

Set: fabry disease
OMIM mapping confirmed by DO. [SN]. (Human Disease Ontology, DOID_14499)
